TLK2 (tousled like kinase 2)
Homo sapiens, KEA3, STRING library

Content: functional partners from STRING

Associated proteins (787):
TUBG2 BUB3 PSMG3 INTS11 RSPRY1 NCAPG NDFIP1 PCNA ERCC4 UBR5 MASTL H4C1 PEG3 PUF60 WBP11 KIFC1 WWP1 SYMPK TIA1 NUP50 LIG3 INTS14 SMAP1 FBXL20 PAXIP1
HUS1B EPB41L4A CDAN1 SALL1 TUSC1 DUSP19 QKI A1BG-AS1 GIGYF2 YWHAZ LEMD3 CNOT3 HUS1 POP4 GTF3C5 XAB2 PAN2 CLIP1 CNOT4 NRBP1 TASOR2 YME1L1 GTF2F1 KPNA1 SIRAL2
UBBP4 ZIM2 H2AC18 SMARCC1 RBM39 USP13 RIOK3 ZMIZ1 GTF2E2 ATP5PF GPR160 FNBP4 U2SURP ARL5A NDUFS3 KIF18A KIAA0319L KIF2C CTU2 RFC4 SLC46A1 SMARCA4 SETDB1 PPP4C RPS6KA6
EIF3A GTF3C4 MED14 ATXN2L ORC3 MCIDAS CRAMP1 PLRG1 ZNF337 RASGRP2 SCML1 FGFR1OP2 DNAJC7 ADGRG2 NMNAT3 CHRNB2 PRIM2 VPS33B UBB MTMR14 ELAVL2 PPM1E CNOT10 RFC5 TP53BP1
ORC5 ADCK1 ADCK2 CENPE HACD2 TRIR RBBP7 AHCTF1 HPF1 ZNF217 CC2D1B MARCHF10 RBPJ ORC2 ACAD9 TAF6 METTL2B TTC31 CSNK1E SAP30BP RFC2 EHMT1 SCAF8 TRMT1L GPRC5C
CBFB RAD9B CTDP1 VRK3 KCTD18 HTR3E MEF2D RPS6KA1 STRBP CDK5RAP2 H4C14 DHX16 AURKB SIN3A GATAD2A PPP4R3A XRN2 RAD23B EPB41L5 AMN1 CDC73 NEBL INCENP ZHX2 HTR3C
CAPN1 METTL15 QRICH1 TBPL1 ZNF346 CCNI ARL4A RNF113A SMC4 HMGXB4 MRPL51 ZMYM3 CHRNA5 RANBP10 RBM27 TLE3 IMP4 PPP1R9A NRARP CDC42BPG DCUN1D5 PPP1R9B RPP25L H4C12 PHKB
RFC1 SNX27 CEP76 CCAR2 LINGO2 ZNF322 MEF2A POLQ INTS1 BLOC1S6 BCKDHB DNMT1 MCM2 MRM2 SNRPA HILPDA SZRD1 NELFE LIG1 H4C6 S100PBP NOL9 COG7 DPYSL3 SAP130
PRPF39 SMC6 H4C2 TTBK1 C2CD5 PPM1D GINS2 PBRM1 PHF21A SMC3 CHRNA6 YPEL2 ATP7B XPO1 NSD3 KIAA0319 HAT1 KIF4A MAU2 LRRN2 MCM4 MINDY1 TUBD1 VSTM2A GMIP
SIN3B EIF2B4 DUT CHRNE TFAP2C JARID2 CHERP MBP TMA7 EIF4G1 BMS1 CELF2 MVD ELF1 NUBP1 TRIM22 PABPC5 UBQLN3 H4C16 TAF9 GRID1 UBQLNL DNAJC14 TBX2 CHRNA2
MED23 BAIAP2 SPOUT1 EIF4E NOP9 LIMD2 IPO4 ZC3H14 EFHD1 TCTN2 SYNRG CHFR ARMH3 TAOK1 LINGO1 UBN2 H3-7 MBD3 SSNA1 UBC SGF29 ZKSCAN5 KLF4 ARRDC3 MORF4L1
RUNDC3A GAPVD1 KDM3B ILKAP FCF1 PUM1 JPT2 TRMT112 PSMG2 BTG1 NEMF CPSF2 MTA2 TCF20 ZCCHC3 BAG6 SUPT6H RBM10 PSMC6 MED15 TRIM39 GTF3C3 ANKK1 CETN3 GSPT1
ANO8 LHX6 TRIB2 POLD1 XRCC1 LARP4 KIF19 SMC5 DIDO1 RMND5A PAPOLA PCBP2 RPS27A EIF3H CDC34 IL1RAPL2 HCFC1 TRAPPC2L PFDN5 RRP15 TXN2 DDX56 TMEM59 H4C15 SULT4A1
POP1 NMNAT1 ZC3H18 CRKL WIPF2 MLH1 GFOD2 MYRIP DHODH ZNF143 UBXN7 DTHD1 CDC5L ANKMY1 POGZ MAPRE1 LRRC4B STEEP1 RAVER1 CADM2 ZC3HAV1 DHX37 NELFA RBM25 CSNK1D
YEATS2 C8orf33 SUGP1 PGK1 IRF2BP1 HTR3D SERF2 FEN1 LEO1 NFATC2IP HMGB1 CENPK VEZF1 GATAD2B PRPF40A NCAPH NFATC2 EFCAB3 CWC22 SH3BGRL3 ARFGAP2 GTF2A1 HYDIN NKD1 PDS5B
SMPD2 ARMC8 KIF15 BRD4 C12orf57 AFF3 EFNB2 H4C5 HMGB3 FBXO7 PRRC2A H4C8 CHRNB4 CTR9 H2AC20 IPO5 EIF3C NSMCE3 PLXNA4 FOXK1 TCOF1 POPDC1 TCF7 SUPT16H CLPB
MCM6 TTBK2 DLGAP5 H4C11 ZNF384 CTCF EDC3 ZNF658 RPP38 WDR82 IRF4 FUBP3 C19orf53 ASF1B PES1 SRSF2 USP28 AATF EFHD2 NACC1 RFC3 UBTF PPP3CA BRD3 SNRPB2
TOP1 SMARCA5 AURKC SRGAP2 RPS6KB1 APEX1 RERE MZT2B YY1 GTF2I POLA2 AFF2 BANP CHRND SF3B4 CC2D1A CHRNA1 RAD54B PARN GMPS EID3 MED30 NASP UBL7 EXO1
NEK1 NXF3 GTPBP4 SH3PXD2A CSPP1 HEMK2 AGK PPM1G MRGBP SMG6 CHRNA3 CDC37L1 SSU72 ZC3H4 CAPN3 GPATCH3 USP15 KIF6 TCF25 RIOK2 RSF1 PPP4R2 ARID1A MIA2 CHAF1B
UBAP2L GAK TDP1 PDCL PRPF38A RRP12 UBQLN2 RBM23 WAC TAF1 PSMB2 INTS8 POLE3 CUL1 CSNK2B EYA3 DLGAP3 SRC HACD3 R3HDM1 NDUFS8 SCAF4 CDHR1 USP10 CHRNA4
TPR TNIK DLGAP1 TANC2 RBM5 IL36A ABCF1 TAF1L JAK1 CAPN2 NKRF PI4KB KLF2 VRK2 TMC8 PSMD6 CPSF7 ARL6IP4 KIN AARS1 FABP4 DNAJB7 GINS1 PLXNA2 CDC23
STK24 PIK3CA CDADC1 FCRL2 ERCC6L RAD9A CEBPG DPYD HTR3B CCND1 H4C13 CCNB1IP1 XPO7 MYO18A CHRNA9 RAD21 HOXD9 AAR2 KDM2A HTR3A SDAD1 INTS10 NCAPG2 TRIM33 RNF8
CDT1 METTL2A EIF4G2 NUP214 TBCCD1 RNF20 RAD51C ANP32E CHRNG NXF1 SF3A3 CHD4 MRPS5 SNW1 H4C9 AMMECR1L MED24 CDK12 RCC2 AK6 DCAF1 PHAX UBA6 HNRNPUL1 WDR5
GTF3C1 IL1RAPL1 RNGTT APIP CRNKL1 ISG15 BCAS2 SUMO3 CHTF18 LRGUK TMEM214 MEPCE ANAPC5 MED25 MCM7 POLR2A FUBP1 PRRC2C CBX5 CDC42 PYM1 WRNIP1 HACD1 SIK3 USP32
CSDE1 MCPH1 SASS6 CFDP1 NUP153 SLC4A1AP PAK4 DDX50 ORC4 NCBP2 HACD4 NPM3 NXF2B EIF4ENIF1 CRTAM DHX8 CHRNA10 PPWD1 KIF22 UTP3 PNO1 H1-0 ATM NF1 TMUB2
SRD5A1 CAPN9 VRK1 RTF1 NBN CHRNB1 GRAP NDFIP2 PIP4K2B DLGAP2 CNOT12 CDC42BPB NOL7 KHSRP FEZ1 CAPN8 UBQLN1 ALPK1 PITPNC1 KIF21A CDC27 KDM5A PSKH1 ASF1A CDR2L
UBE2E2 DPF2 AARS2 SON RFPL3 KIF2A FBXL19 KAZN TRIM24 ZACN CCNK RMND5B LARP7 POLR1G RTF2 ATP7A PTPN2 LSG1 UBQLN4 NDUFS7 USP39 MORC2 ARL4C CHD8 TUBG1
CDR2 GAB2 KIF18B BAZ1B HELQ DIMT1 KMT2E EIF2AK1 SLMAP FEZ2 RANBP6 PRPF3 NELFB CCDC32 RPL11 SMARCC2 DNAJC9 KIF23 BCAS3 NEGR1 TLK1 ARHGEF40 CHEK1 MED12 NCAPD2
RBM28 INTS9 POLG HIRA FERMT1 NOL8 MARK2 USP8 TOE1 PRCC RAD17 RBM45 NCOA3 CDK11B PIK3R4 CHRNB3 UTP11 HDAC3 RBM12 PSMF1 ADNP RAB9B TEX14 STAG2 TOX3
SUDS3 GTF2E1 NXF2 DDX21 COIL CREBBP DCP1B RCOR1 ICMT CDK13 SREK1 MMS22L MCM5 ERCC3 CGGBP1 CHD1 CHLSN PPIG ZC3H7A TONSL CCNT1 MPG CLNS1A TPX2 POLE
PTMA BPTF HDAC1 SMG1 DLGAP4 RAF1 H4C4 AURKA BUD23 GMNN MCM3 SSRP1 FCMR EFTUD2 SMC1A RBIS SMC2 NCBP1 GABPA SIKE1 TRIP12 MED4 CPSF3 FERMT2 SLC35D1
POLA1 RASGEF1A ARID2 H4C3 HACE1 SRGAP2C EIF3CL NDUFS2 UIMC1 CWC27 CABIN1 NXF5
